CORUM Protein Complexes
Organism: Homo sapiens
Source: Harmonizome
Proteins participating in complexes by manual literature curation

BRCA1, LMO4, RBBP8 (BRCA1-LMO4-CTIP complex)
SMAD2, SMAD3, TRIM33 (TIF1gamma-SMAD2-SMAD3 complex)
STX16, VAMP3, VAMP4 (SNARE complex (VAMP3, VAMP4, STX16); A SNARE complex that contains cellubrevin (VAMP3), VAMP4, and syntaxin 16 (or orthologs thereof). (Gene Ontology, GO_0070065))
CABIN1, CALM2, YWHAQ (YWHAQ-CALM1-CABIN1 complex)
SRC, TNFRSF11A, TRAF6 (TNFRSF11A-TRAF6-SRC complex)
KDM1A, RCOR1 (LSD1-CoREST complex)
BMI1, PHC1, PHC2 (BMI1-HPH1-HPH2 complex)
ITGAV, ITGB3, SLC3A2 (ITGAV-ITGB3-SLC3A2 complex; A protein complex that consists of an alphaV-beta3 integrin complex bound to the cell surface antigen CD98. (Gene Ontology, GO_0071137))
CREBBP, SMAD2 (CREBBP-SMAD2 hexameric complex)
ANAPC10, CDH1, NEDD9, SMAD3 (SMAD3-HEF1-APC10-CDH1 complex)
CDK16, CDK5, CDK5R1 (Cdk5-Cdk5r1-Pctk1 complex)
DNMT1, E2F1, HDAC1, RB1 (DNMT1-RB1-HDAC1-E2F1 complex)
AKT2, SH3RF1 (POSH-AKT2 complex)
APBB1, HDAC1, TSHZ3 (FE65-TSHZ3-HDAC1 complex)
ADAM9, ITGAV, ITGB5 (ITGAV-ITGB5-ADAM9 complex)
GEMIN6, GEMIN7, STRAP (SMN complex (GEMIN6,7, UNRIP), SMN-independent intermediate)
CIB1, ITGA2B, ITGB3 (ITGA2B-ITGB3-CIB1 complex; A protein complex that consists of an alphaIIb-beta3 integrin complex bound to CIB, a protein that binds calcium as well as the alphaIIb-beta3 integrin. (Gene Ontology, GO_0070769))
GATA1, LMO2, TAL1, TCF3 (Gata1-Tal1-Tcf3-Lmo2 complex; A protein complex that contains the zinc finger transcription factor GATA1, the LIM domain protein Lmo2 (RBTN2), the basic helix-loop-helix protein TAL1 and its binding partner TCF3. The complex is involved transcriptional regulation in hematopoiesis. (Gene Ontology, GO_0070353))
HOXA9, SMAD6 (SMAD6-HOXA9 complex)
SIRT1 (SIRT1 homotrimer complex)
MRE11, NBN, RAD50, TERF2 (MRE11A-RAD50-NBN-TRF2 complex)
DNAJC14, PDCL (DRIP78-PHLP complex)
PIN1, PPP2CB, PPP2R1A, PPP2R2A, RAF1 (RAF1-PPP2-PIN1 complex)
HTR1A, HTR1B (HTR1A-HTR1B complex)
EP300, SMAD1 (SMAD1-P300 complex)
COL18A1, ITGA5, ITGB1 (ITGA5-ITGB1-CAL4A3 complex; A protein complex that consists of an alpha5-beta1 integrin complex bound to endostatin, the NC1 domain of the alpha1 chain of type XVIII collagen. (Gene Ontology, GO_0071115))
MALT1, TRAF6 (TRAF6-MALT1 complex)
ITGA2B, ITGB3 (ITGA2B-ITGB3 complex)
HGS, SNAP25, STX12 (SNARE complex (HGS, SNAP25, STX13))
DIXDC1, DVL2 (Ccd1-Dvl2 complex)
